lissencephaly 10
Xenopus laevis, Alliance of Genome Resources disease annotations

A lissencephaly characterized by variably delayed development, mildly to moderately impaired intellectual development and language delay, seizures, brain features consistent with neuronal migration defects that has material basis in heterozygous mutation in the CEP85L gene on chromosome 6q22.31.

Identifier: DOID:0112229
Synonyms: CEP85L-RELATED CONDITION; LIS10
Parent terms: is a lissencephaly; is a autosomal dominant disease
Evidence codes: IEA electronic annotation

Associated genes (2):
- cep85l.L (centrosomal protein 85kDa-like L homeolog): implicated via orthology, IEA based on CEP85L (Hsa)
- cep85l.S (centrosomal protein 85kDa-like S homeolog): implicated via orthology, IEA based on CEP85L (Hsa)
